GO term: oxidoreductase activity, acting on peroxide as acceptor
Species: Drosophila melanogaster
Database: Gene Ontology annotations
Description: Catalysis of an oxidation-reduction (redox) reaction in which the peroxide group acts as a hydrogen or electron acceptor.
Identifier: GO:0016684
Parent terms: is a oxidoreductase activity
Child terms with annotated genes: peroxidase activity (43)
Aspect: molecular function
Evidence codes: IBA biological aspect of ancestor; IDA direct assay; ISS sequence or structural similarity

Genes annotated directly (2):
- Pxn (Peroxidasin): enables, IDA PMID:22842973; ISS PMID:22842973
- Sesn (Sestrin): enables, IBA

Further genes annotated to more specific terms (41):
Prx3, Gpxl, Pxd, Gtpx, GstE7, CG33177, CatB, CG42331, Mgstl, GstT1, GstT2, GstT4, glob1, Duox, Prx5, cysu, GstD1, dj-1beta, Prx6c, GstE6, CG10211, Prx1, Irc, GstD8, CG12896,
Prx6a, GstD2, CG33178, GstD11, Prx4, GstS1, cd, Pxt, DJ-1alpha, Cat, GstT3, CG4009, Prx6b, Prx2, Clic, GstE10
